# EvgA iModulon

Organism: Escherichia coli K-12 MG1655
Source: iModulonDB, dataset precise1k
Method: independent component analysis of an RNA expression compendium
Expression variance explained: 0.19%

Member genes:
- ydeO (b1499): DNA-binding transcriptional dual regulator YdeO [Transcription]
- safA (b1500): two-component system connector SafA
- ydeP (b1501): putative oxidoreductase YdeP [Energy production and conversion]
- asr (b1597): acid shock protein
- ogrK (b2082): prophage P2 late control protein OgrK [Transcription]
- yegZ (b2083): phage protein D [Function unknown]
- yegR (b2085): uncharacterized protein YegR
- emrY (b2367): tripartite efflux pump membrane subunit EmrY [Amino acid transport and metabolism]
- emrK (b2368): tripartite efflux pump membrane fusion protein EmrK [Defense mechanisms]
- yfdE (b2371): acetyl-CoA:oxalate CoA-transferase [Energy production and conversion]
- yfdV (b2372): putative transport protein YfdV [Intracellular trafficking, secretion, and vesicular transport]
- oxc (b2373): oxalyl-CoA decarboxylase [Amino acid transport and metabolism]
- frc (b2374): formyl-CoA transferase [Energy production and conversion]
- yfdX (b2375): protein YfdX [Function unknown]
- ypdI (b2376): colanic acid synthesis putative lipoprotein YpdI

Regulator: EvgA
Function: Glutamate-dependent acid response, drug resistance, alkali metals response
Category: Uncharacterized
Overlap with the known regulon: precision 80%, recall 71%
